Disease: Parkinson disease 26, autosomal dominant, susceptibility to
Species: Homo sapiens
Database: GenCC gene-disease validity submissions
Identifier: MONDO:0975748

Genes (1):
- RAB32 (RAB32, member RAS oncogene family): moderate (autosomal dominant, Ambry Genetics); moderate (autosomal dominant, PanelApp Australia) PMID:38614108 PMID:38858457
